# regulation of DNA-templated transcription elongation

Organism: Escherichia coli K-12
Source: Gene Ontology annotations
Aspect: biological process
Evidence codes: IDA direct assay; IEA electronic annotation; NAS non-traceable author statement

Any process that modulates the frequency, rate or extent of transcription elongation, the extension of an RNA molecule after transcription initiation and promoter clearance by the addition of ribonucleotides catalyzed by a DNA-dependent RNA polymerase.

Genes annotated directly (11):
- greA (transcription elongation factor GreA): acts upstream of or within, IDA PMID:1384037 | involved in, IEA
- rpoB (RNA polymerase subunit beta): involved in, NAS PMID:26132790; NAS PMID:28452979
- rpoZ (RNA polymerase subunit omega): involved in, NAS PMID:26132790; NAS PMID:28452979
- rpoA (RNA polymerase subunit alpha): involved in, NAS PMID:26132790; NAS PMID:28452979
- rpsJ (30S ribosomal subunit protein S10): involved in, NAS PMID:26132790; NAS PMID:28452979
- greB (transcription elongation factor GreB): acts upstream of or within, IDA PMID:8431948 | involved in, IEA
- nusB (transcription antitermination protein NusB): involved in, NAS PMID:26132790; NAS PMID:28452979
- nusA (transcription termination/antitermination protein NusA): involved in, NAS PMID:26132790; NAS PMID:28452979
- nusG (transcription termination/antitermination factor NusG): involved in, NAS PMID:26132790; NAS PMID:28452979; IEA
- rnk (nucleoside diphosphate kinase regulator): involved in, IEA
- rpoC (RNA polymerase subunit beta'): involved in, NAS PMID:26132790; NAS PMID:28452979

Complexes and other annotated entities (2):
- lambdaN-dependent processive transcription antitermination complex: involved in, NAS PMID:28452979
- Transcription elongation complex: involved in, NAS PMID:26132790

Identifier: GO:0032784
Synonyms: regulation of DNA-dependent transcription, elongation; regulation of DNA-templated transcription, elongation; regulation of transcription elongation, DNA-dependent
Parent terms: is a regulation of DNA-templated transcription
Regulates: regulates DNA-templated transcription elongation
